# GLI4

Organism: Homo sapiens
Source: miEAA, miRTarBase mature

microRNAs (14):
- hsa-miR-4644
- hsa-miR-6758-5p
- hsa-miR-6777-5p
- hsa-miR-6727-5p
- hsa-miR-4306
- hsa-miR-6825-5p
- hsa-miR-765
- hsa-miR-542-5p
- hsa-miR-185-5p
- hsa-miR-6889-5p
- hsa-miR-3150b-3p
- hsa-miR-7106-5p
- hsa-miR-4784
- hsa-miR-6856-5p
